positive regulation of insulin secretion involved in cellular response to glucose stimulus
Sus scrofa, Gene Ontology annotations

Any process that increases the frequency, rate or extent of the regulated release of insulin that contributes to the response of a cell to glucose.

Identifier: GO:0035774
Synonyms: positive regulation of insulin secretion in response to glucose
Parent terms: is a positive regulation of insulin secretion; is a regulation of insulin secretion involved in cellular response to glucose stimulus
Regulates: positively regulates insulin secretion involved in cellular response to glucose stimulus
Aspect: biological process
Evidence codes: IBA biological aspect of ancestor; IEA electronic annotation

Genes annotated directly (2):
- C2CD2L (C2CD2 like): involved in, IBA; IEA
- GCG (glucagon): involved in, IBA; IEA

Genes annotated directly: involved in, IEA (15):
- ABCC8 (ATP binding cassette subfamily C member 8)
- ALDOA (aldolase, fructose-bisphosphate A)
- ARRB1 (arrestin beta 1)
- BAIAP3 (BAI1 associated protein 3)
- CACNA2D1 (calcium voltage-gated channel auxiliary subunit alpha2delta 1)
- CACNG4 (calcium voltage-gated channel auxiliary subunit gamma 4)
- EFNA5 (ephrin A5)
- MLXIPL (MLX interacting protein like)
- NR1H4 (nuclear receptor subfamily 1 group H member 4)
- PLA2G6 (phospholipase A2 group VI)
- PPP3CB (protein phosphatase 3 catalytic subunit beta)
- RFX6 (regulatory factor X6)
- SLC2A2 (solute carrier family 2 member 2)
- STX4 (syntaxin 4)
- TRPM5 (transient receptor potential cation channel subfamily M member 5)
